# LK2

Organism: Homo sapiens
Source: Harmonizome dataset CCLE Cell Line Gene Mutation Profiles
Set type: cell line
Association: gene-cell line associations by mutation of gene in cell line
Measurement: gene mutation by hybrid capture sequencing

A immortal human cell line cell that has the characteristics: Human lung squamous cell carcinoma cell line.TKG0494 (Deposited from Tohoku Univ.). (Cell Line Ontology, CLO_0050064)

Genes (100):
- ADAM28 (ADAM metallopeptidase domain 28)
- ADGRG4 (adhesion G protein-coupled receptor G4)
- AFDN (afadin, adherens junction formation factor)
- AFF1 (ALF transcription elongation factor 1)
- APC (APC regulator of Wnt signaling pathway)
- ARHGAP26 (Rho GTPase activating protein 26)
- ARHGEF10 (Rho guanine nucleotide exchange factor 10)
- ARHGEF7 (Rho guanine nucleotide exchange factor 7)
- AURKC (aurora kinase C)
- BCL10 (BCL10 immune signaling adaptor)
- BCL2L11 (BCL2 like 11)
- BCR (BCR activator of RhoGEF and GTPase)
- CACNB2 (calcium voltage-gated channel auxiliary subunit beta 2)
- CARD10 (caspase recruitment domain family member 10)
- CDK11A (cyclin dependent kinase 11A)
- CDK4 (cyclin dependent kinase 4)
- CDKN2A (cyclin dependent kinase inhibitor 2A)
- CEP43 (centrosomal protein 43)
- CHRNA5 (cholinergic receptor nicotinic alpha 5 subunit)
- CLTCL1 (clathrin heavy chain like 1)
- CREB3L2 (cAMP responsive element binding protein 3 like 2)
- CSMD3 (CUB and Sushi multiple domains 3)
- CUBN (cubilin)
- CXCL10 (C-X-C motif chemokine ligand 10)
- DAPK1 (death associated protein kinase 1)
- DCLK3 (doublecortin like kinase 3)
- DNAH8 (dynein axonemal heavy chain 8)
- DYRK3 (dual specificity tyrosine phosphorylation regulated kinase 3)
- EDNRB (endothelin receptor type B)
- ETV1 (ETS variant transcription factor 1)
- ETV6 (ETS variant transcription factor 6)
- FGFR2 (fibroblast growth factor receptor 2)
- FOXP1 (forkhead box P1)
- GOLGA5 (golgin A5)
- GRIA3 (glutamate ionotropic receptor AMPA type subunit 3)
- GUCY2C (guanylate cyclase 2C)
- HDAC2 (histone deacetylase 2)
- HECW1 (HECT, C2 and WW domain containing E3 ubiquitin protein ligase 1)
- IKZF1 (IKAROS family zinc finger 1)
- ILK (integrin linked kinase)
- ITGB8 (integrin subunit beta 8)
- KALRN (kalirin RhoGEF kinase)
- KAT6A (lysine acetyltransferase 6A)
- KAT6B (lysine acetyltransferase 6B)
- LAMA1 (laminin subunit alpha 1)
- LATS2 (large tumor suppressor kinase 2)
- LNX2 (ligand of numb-protein X 2)
- LRP2 (LDL receptor related protein 2)
- LRRK1 (leucine rich repeat kinase 1)
- MAML3 (mastermind like transcriptional coactivator 3)
- MAP3K14 (mitogen-activated protein kinase kinase kinase 14)
- MAP3K9 (mitogen-activated protein kinase kinase kinase 9)
- MAPKAPK2 (MAPK activated protein kinase 2)
- MAPKBP1 (mitogen-activated protein kinase binding protein 1)
- MLF1 (myeloid leukemia factor 1)
- MYH11 (myosin heavy chain 11)
- MYLK (myosin light chain kinase)
- MYLK2 (myosin light chain kinase 2)
- MYLK4 (myosin light chain kinase family member 4)
- NCAM1 (neural cell adhesion molecule 1)
- NEK3 (NIMA related kinase 3)
- NIPBL (NIPBL cohesin loading factor)
- NPAP1 (nuclear pore associated protein 1)
- NPR1 (natriuretic peptide receptor 1)
- NR1H2 (nuclear receptor subfamily 1 group H member 2)
- NRK (Nik related kinase)
- OBSCN (obscurin, cytoskeletal calmodulin and titin-interacting RhoGEF)
- PAX3 (paired box 3)
- PAXIP1 (PAX interacting protein 1)
- PDK4 (pyruvate dehydrogenase kinase 4)
- PIK3C2G (phosphatidylinositol-4-phosphate 3-kinase catalytic subunit type 2 gamma)
- PIP5K1B (phosphatidylinositol-4-phosphate 5-kinase type 1 beta)
- PREX2 (phosphatidylinositol-3,4,5-trisphosphate dependent Rac exchange factor 2)
- PRKCE (protein kinase C epsilon)
- PRKDC (protein kinase, DNA-activated, catalytic subunit)
- PTEN (phosphatase and tensin homolog)
- RECQL4 (RecQ like helicase 4)
- SERPINB4 (serpin family B member 4)
- SGK3 (serum/glucocorticoid regulated kinase family member 3)
- SLC6A8 (solute carrier family 6 member 8)
- SMURF2 (SMAD specific E3 ubiquitin protein ligase 2)
- SPEN (spen family transcriptional repressor)
- STARD3 (StAR related lipid transfer domain containing 3)
- STAT5B (signal transducer and activator of transcription 5B)
- STK17B (serine/threonine kinase 17b)
- STK31 (serine/threonine kinase 31)
- TCF21 (transcription factor 21)
- TG (thyroglobulin)
- TLR4 (toll like receptor 4)
- TNFRSF17 (TNF receptor superfamily member 17)
- TNNI3K (TNNI3 interacting kinase)
- TP53 (tumor protein p53)
- TRIM36 (tripartite motif containing 36)
- TRPS1 (transcriptional repressor GATA binding 1)
- TTN (titin)
- UNC13C (unc-13 homolog C)
- UNC79 (unc-79 subunit of NALCN channel complex)
- VEGFC (vascular endothelial growth factor C)
- VEGFD (vascular endothelial growth factor D)
- ZFYVE9 (zinc finger FYVE-type containing 9)
